multicellular organismal iron ion homeostasis
Homo sapiens, miEAA, miRPathDB GO Biological process mature

microRNAs (1):
- hsa-miR-582-5p
